GO term: beta-1,3-galactosyl-O-glycosyl-glycoprotein beta-1,3-N-acetylglucosaminyltransferase activity
Species: Homo sapiens
Database: Gene Ontology annotations
Description: Catalysis of the reaction: beta-D-galactosyl-1,3-(N-acetyl-D-glucosaminyl-1,6)-N-acetyl-D-galactosaminyl-R + UDP-N-acetyl-D-glucosamine = N-acetyl-beta-D-glucosaminyl-1,3-beta-D-galactosyl-1,3-(N-acetyl-beta-D-glucosaminyl-1,6)-N-acetyl-D-galactosaminyl-R + UDP.
Identifier: GO:0047223
Parent terms: is a acetylglucosaminyltransferase activity; is a catalytic activity, acting on a glycoprotein
Aspect: molecular function
Evidence codes: IBA biological aspect of ancestor; IDA direct assay; IEA electronic annotation; NAS non-traceable author statement; TAS traceable author statement

Genes annotated directly (3):
- B3GNT6 (UDP-GlcNAc:betaGal beta-1,3-N-acetylglucosaminyltransferase 6): enables, NAS PMID:11821425
- B3GNT3 (UDP-GlcNAc:betaGal beta-1,3-N-acetylglucosaminyltransferase 3): enables, IEA
- POMGNT1 (protein O-linked mannose N-acetylglucosaminyltransferase 1 (beta 1,2-)): enables, IDA PMID:11742540; TAS; IBA
